ATOH7 (atonal bHLH transcription factor 7)
Homo sapiens, ChEA3 tissue library, urinary

Content: genes co-expressed with the factor in samples of this tissue

Co-expressed genes (300):
SIX2, RBM22P12, GCK, LY6G6F, ECEL1, MROH8, ZSCAN5B, PRMT1, ST8SIA2, HOXC4, GP9, IFNA5, OR5BR1P, GJA8, CTB-164L20.1, BRD9P1, RP11-57G22.1, RCOR2, STOX1, RP11-167P22.5, UNCX, PNMA1, CNTFR, GDI1, CITED1,
SOBP, PPBP, NPM1P13, C20orf96, CTD-2014N11.2, HOXC10, EMILIN3, RP11-588F10.1, SPSB4, RPL19P13, CDH20, SMARCB1, PF4, ROR2, RP1-69E11.3, LYPD1, COL2A1, DISP3, MACROH2A2, AC026954.6, PLPPR3, SHD, MED29, PTMS, TCEAL4P1,
ZNF358, RSPO3, ZNF853, DNAAF2, PTOV1, SFR1P2, CHN1, ZCCHC3, MEOX1, LRRC38, PDXP, TGIF2, SLC22A17, RP11-151H2.1, RP11-288G3.3, PRR36, SOX8, HOXA5, HNRNPA0, MARCKSL1, WASF3, GPS1, MRPL42P2, DIO3, H1-10,
ELP5, INS-IGF2, ZNF580, ZMAT4, CHST10, KRT19P3, RP11-56O18.1, SMO, SHC2, SOX12, CTXN1, TCP11X2, BMPER, RP11-864G5.1, SDR39U1, INTS15, RPS27P25, WDR18, RFNG, EYA1, AC104698.2, TMEM178A, KCNH2, ZC4H2, COL26A1,
SMARCD1, VSTM2B, NR2F1, KLF14, TRABD2B, APBB1, USP9YP28, NNAT, HPDL, STMN1, NSMF, CDC34, APEX1, PRDX2, PEMT, HOXC5, SLIT1, PTDSS2, C1QTNF4, MMP23B, MAPK8IP1, FBXO10, AC009518.2, FAM241B, MRPS26,
NUDT10, ODC1, HNRNPH3, SIX5, PHF21B, PIAS4, COL9A2, CENPVL3, TMEM216, TBKBP1, CCDC74B, RSAD1, PIANP, RP4-560B9.4, EIF3G, SHISA8, C22orf31, TMEM121, BEX2, REC8, SGTA, MCRIP1, MDK, ELAVL4, ZSCAN1,
SSBP3, TEX29, SAPCD2P3, NRTN, RRM2P2, HOXC6, C2CD4C, CD320, OR10Q1, FIZ1, CSNK2B, MMP3, LMX1B, PNMA8A, BEX4, TMEM100, CBX2, EFNB3, DBN1, NUDT11, IQCF5, JPH4, BTBD2, MAMSTR, B4GAT1,
RAB34, BRSK1, NGRN, RING1, WASHC1, BEX3, MAGED4B, SLC29A2, UNC5C, PLPP7, FGD1, NGDN, DDAH2, KCNN1, POLDIP3, RP11-680H20.1, AAAS, CENPV, ERI3, ERAL1, HOXD11, ZNF511, POMGNT2, CDO1, ZNF428,
DHPS, GLT1D1, HSPBP1, AGPAT1, NELFCD, USP11, ATXN7L2, ANP32A, MAF1, FGF17, WT1, CIB2, MTCH1, EID2, BCL7A, OBP2A, KLHDC3, PPP2R1A, BOD1, MRPL38, CRIPTOP7, MVB12A, NUDT16L1, ADGRB1, TUBB2B,
PAX2, MEX3A, PABPN1, MED16, DDX56, GPRASP2, HOXD10, MFAP2, TMEM161A, SPINDOC, TSPAN3, VN1R65P, TMEM59L, BTNL2, PCED1A, MLLT1, R3HCC1, RHPN1, MRPL45, KRT18P13, GAL3ST3, UCK1, CTB-50L17.10, ILF2, PTP4A1P3,
CDH24, AKAP8L, FAHD2A, PATZ1, SNRPA, PCDH15, HAS2, COL13A1, XRCC1, ZNF362, CFAP20, FAM171A2, ENPP7P11, MIB2, RP11-252I14.1, MLF2, PRAF2, PALM, MKS1, DVL2, RADIL, FZD2, CERK, KCNF1, CACHD1,
ZBTB9, URAHP, SLC25A11, RP11-697E2.10, PCDHB7, IGDCC3, GAL, CHRND, MEF2B, TAF6L, SEMA6C, RPL18A, DPP10, SARS2, LDHB, RPS15, RBM4, NME4, TEAD2, CRTC1, TMEM221, TMEM158, CHRNA1, STRN4, HNRNPD
